CETN1
Homo sapiens, Enrichr library BioPlex 2017

Set type: proteins that physically interact with the named protein or belong to its complex
Resource: http://bioplex.hms.harvard.edu/

Genes (38):
PKN2 BCKDK EFCAB11 TTF2 SPRYD3 CTU1 H2AX SFI1 CCHCR1 ZBTB21 FBXO16 TWIST1 MCM3AP PDF KIF1B SGSM2 SUPT16H SGSM1 ZFAND5 LHX4 POC5 SH3BP4 CETN2 DNAAF4 MYCBP2
KIF1A DNAH14 CUL7 CCDC191 PARP2 PCID2 CRABP1 LDB1 XPC PPIP5K2 FBXW8 CETN3 TDP1
